# pace

Organism: Homo sapiens
Source: Harmonizome dataset GeneRIF Biological Term Annotations
Set type: biological term
Association: gene-biological term associations from literature-supported statements describing functions of genes
Measurement: association by literature curation

Genes (7):
BDNF, FMR1, KITLG, MYOCD, SOX9, TSHZ3, VTCN1
